microRNA set: Highly expressed in Endothelial cell umbilical vein
Species: Mus musculus
Database: miEAA, Cellular miRNAome Highly expressed mature

microRNAs (12):
- mmu-let-7c-5p
- mmu-let-7f-5p
- mmu-let-7i-5p
- mmu-miR-100-5p
- mmu-miR-10a-5p
- mmu-miR-10b-5p
- mmu-miR-126a-3p
- mmu-miR-126a-5p
- mmu-miR-21a-5p
- mmu-miR-22-3p
- mmu-miR-30a-5p
- mmu-miR-92a-3p
